Organism: Danio rerio
Source: FishEnrichr library Phenotype GeneRIF Predicted zscore
Set type: genes predicted for the term from their co-expression with genes already linked to it

Genes (65):
- thrb (thyroid hormone receptor beta)
- inab (internexin neuronal intermediate filament protein, alpha b)
- esr1 (estrogen receptor 1)
- rho (rhodopsin)
- col4a6 (collagen, type IV, alpha 6)
- cacng2a (calcium voltage-gated channel auxiliary subunit gamma 2a)
- dpysl3 (dihydropyrimidinase like 3)
- rln1 (relaxin 1)
- ndrg4 (NDRG family member 4)
- fgfr2 (fibroblast growth factor receptor 2)
- slc9a3.2 (solute carrier family 9 member A3, tandem duplicate 2)
- gbx2 (gastrulation brain homeobox 2)
- snap25a (synaptosome associated protein 25a)
- opn1sw2 (opsin 1 (cone pigments), short-wave-sensitive 2)
- six3b (SIX homeobox 3b)
- atp1a1a.5 (ATPase Na+/K+ transporting subunit alpha 1a, tandem duplicate 5)
- zbtb4 (zinc finger and BTB domain containing 4)
- pax6b (paired box 6b)
- hoxd4a (homeobox D4a)
- sptan1 (spectrin alpha, non-erythrocytic 1)
- slc17a7a (solute carrier family 17 member 7a)
- irx4a (iroquois homeobox 4a)
- kif1b (kinesin family member 1B)
- nxph1 (neurexophilin 1)
- sox5 (SRY-box transcription factor 5)
- foxo3b (forkhead box O3b)
- cdc14aa (cell division cycle 14Aa)
- vsx1 (visual system homeobox 1 homolog, chx10-like)
- calb2b (calbindin 2b)
- robo2 (roundabout, axon guidance receptor, homolog 2 (Drosophila))
- six7 (SIX homeobox 7)
- shox2 (shox homeobox 2)
- cacna1aa (calcium voltage-gated channel subunit alpha1 Aa)
- otx2b (orthodenticle homeobox 2b)
- dmxl2 (Dmx like 2)
- tbx2b (T-box transcription factor 2b)
- clstn1 (calsyntenin 1)
- barx1 (BARX homeobox 1)
- wnt9b (wingless-type MMTV integration site family, member 9B)
- appa (amyloid beta precursor protein a)
- cntn1b (contactin 1b)
- myo1b (myosin IB)
- gsk3ba (glycogen synthase kinase 3 beta, genome duplicate a)
- rgs4 (regulator of G protein signaling 4)
- eno2 (enolase 2)
- slc6a5 (solute carrier family 6 member 5)
- vamp2 (vesicle-associated membrane protein 2)
- isl2a (ISL LIM homeobox 2a)
- mab21l1 (mab-21-like 1)
- prnpa (prion protein a (Kanno blood group))
- mab21l2 (mab-21-like 2)
- glra1 (glycine receptor, alpha 1)
- hoxb8a (homeobox B8a)
- chodl (chondrolectin)
- bhlhe22 (basic helix-loop-helix family, member e22)
- macf1a (microtubule actin crosslinking factor 1a)
- shox (shox homeobox)
- hs3st3l (heparan sulfate (glucosamine) 3-O-sulfotransferase 3-like)
- foxo4 (forkhead box O4)
- satb2 (SATB homeobox 2)
- slc4a4a (solute carrier family 4 member 4a)
- isl1a (ISL LIM homeobox 1a)
- opn1lw2 (opsin 1 (cone pigments), long-wave-sensitive, 2)
- ptger4a (prostaglandin E receptor 4 (subtype EP4) a)
- elovl4b (ELOVL fatty acid elongase 4b)

Gene list: sympathetic ganglion development
